# CORL279

Organism: Homo sapiens
Source: Harmonizome dataset DepMap CRISPR Gene Dependency
Set type: cell line
Association: gene-cell line associations by sensitivity of cell line to gene knockdown
Measurement: relative cell proliferation

Small Cell Lung Cancer cell line (Cancer Dependency Map)

Genes (653):
SYT8, ADCY2, PRLR, NLRP4, LDHD, GRK7, C6orf118, C11orf21, APCDD1L, SPATA18, PTGDR, BIRC7, ZBTB7C, MYH6, DHRS9, NUGGC, DENND11, DYNC2I1, CRYBB1, MSS51, GJB5, DPYS, TNK1, RASSF5, CORO2B,
CHST5, PRR5L, APCDD1, GALT, BMP15, AK7, FAM181A, UBOX5, BIK, FBLN5, SERPINA1, TMEM37, GDNF, IFITM10, S100A1, PTGER4, TRPV3, TSC22D3, RGL1, MYOZ2, CHRNA7, MAPK4, GHSR, CNR2, TRIM22,
TRARG1, TAS2R16, BDKRB1, S100A9, SPINK8, GPR26, RFX6, SPIRE1, SPMIP5, HELZ2, TCHP, NEK11, PRR35, CNTNAP4, ARHGAP25, GGT6, TSPAN11, SLC60A2, METTL21C, PID1, DAO, OR52H1, ACE2, DSEL, KCNJ6,
SYT17, ZNF366, TMEM237, FOXG1, PARD3B, NCR2, OLFML2A, FOXA3, OR56B1, OTOG, STIM1, LITAF, MTNR1B, ATP1A3, TBC1D1, SLC8B1, SPNS3, CRYGN, CISH, SLC9A3, TMEM79, SHISA5, GRM5, FBXO40, ARL8A,
SFTPD, VENTX, GIMAP8, CCDC180, GEM, MAP2, PDLIM2, PIK3C2B, SLCO4C1, IGSF9B, B3GNT6, SLC2A2, ESR2, RHBDL2, CAPN13, CSTL1, RALA, DKKL1, SPTBN1, CD5, ZNF333, ADAMTS12, SEMA5B, FRS3, GPR132,
ZCCHC17, C1orf226, SLA2, RPS6KL1, EGLN2, STXBP1, LRSAM1, USP35, BPIFB3, SLC36A4, ARID3B, MCRIP2, ICA1, OR1N1, CSMD3, CCDC85A, ITK, BCHE, H3-5, TAGLN, ANGPTL7, TNK2, HTR3A, AP5Z1, INSC,
HCRTR1, WDR93, ART4, FRMD6, APOA5, CCR6, SCN2A, GFRA3, CACNA1S, DNAJB8, ZNF8, SFTPC, ITPR3, CHRM3, RNASEL, ZCCHC13, SH3RF2, TDRD1, USP45, AP5B1, C1QB, ANKEF1, KCNJ11, HRH1, C5AR1,
MRGPRE, OR9A2, SPMIP8, PLSCR2, AHNAK, ZSCAN30, FLOT1, RNF152, SETBP1, FOXA1, MASP1, CYP19A1, FUCA2, HOMER3, PLD2, RAB11FIP3, SETD6, NPM2, PRG3, SNX8, ZP1, ABCC3, CALCOCO1, SLC22A8, CSNK1A1L,
ACKR2, TBX4, DERA, CFAP126, LCE6A, P4HTM, TMEM170A, ZNF24, MSN, TAS2R4, FUT7, KRTAP10-8, SAMD4A, PROKR1, CRYGC, PRELP, MAN1C1, UTS2, KBTBD11, OR4K13, BMP4, MOGAT2, SNX4, PCDH12, C1orf21,
SYBU, SLC39A6, CHRM5, CYP1A1, ARX, EVL, ZC3H7B, GRIA1, LIMK2, CACNA1B, GRHPR, PTP4A3, TMEM215, USH1C, MICAL1, ECT2L, REXO4, KIF26A, TANC1, METTL5, GALC, GRPR, GZMH, C20orf173, ACOT11,
BCL2L2, TRIM21, PLD1, ODAD3, FLYWCH1, NCR3LG1, LRRC10B, CPA5, GRK3, CTRB2, BCL11B, UNC13D, CCL17, ALPK1, SLC26A8, PRR30, PCDH19, FBXW8, ATL3, SLC10A2, HEXIM2, ZAP70, GNRH2, ADAMTS10, PNMA5,
TALDO1, PRSS50, PLA2G2F, FAM162A, SAYSD1, HEG1, DMRTA2, COL22A1, CLPTM1, ZNF501, PIWIL3, HEY1, ARMC12, CLDN14, SLCO2A1, PHLDB1, PPP1R26, PLAAT4, SLAMF9, CETP, TMC8, PSTPIP2, RNF222, ZNF706, PAGE4,
OCA2, GBGT1, XDH, CTSZ, CD53, JAZF1, DYNLT4, CPA6, RAB19, MTIF3, CBLC, SLC1A6, GSTM5, WSB2, SMIM17, AK8, SLC44A4, TTLL5, RELCH, KCNF1, ACSS3, SLC28A1, IL1A, NBR1, LRRC3B,
DENND2D, OLFM4, PSRC1, SAPCD1, C1orf54, NFATC1, PADI1, STK39, RNF6, ECHDC1, PRPH2, UNC45A, GPR52, DCUN1D2, RCSD1, IFNB1, LHX3, TMEFF2, SLC26A1, MYOT, SMO, INSM1, FAM181B, CSPG5, KRT23,
ADORA1, SLAMF7, TRIM34, GJA9, ZNF614, MYZAP, BAIAP3, GPT2, NEB, SUOX, PCK1, CRNN, MAPK1IP1L, TSPAN18, SLC26A7, WNT8A, NOS1AP, SPINK7, LALBA, GPT, DPYSL4, CDH26, DLGAP2, ADGRA1, FABP1,
DHDH, C15orf62, MYO1A, APOL6, FTCD, ABCB9, NPR3, C2CD5, MYO15A, ROGDI, ARC, ZNF12, ZDHHC9, OLFM2, CASR, GSE1, PROSER1, SMKR1, SLC2A4, GJD4, PKN3, ZCCHC2, ACY1, NXNL1, MACIR,
ADCY3, POU5F2, PIGQ, RIOX2, PARVG, GYG1, FHL2, CREG1, PTPRG, ZNF577, CEACAM16, FOXM1, TTLL2, SEC31A, OR8K5, WFDC13, CHPF2, SHLD1, OR5AK2, ZNF438, PLEKHO2, IL4I1, NFATC4, UNC5CL, CNN1,
TCF24, PLXNA1, IVD, STPG3, HDAC10, CYP7A1, ZNF474, ZNF692, IFI44, C1QTNF1, OR1K1, SLC25A33, NOTCH1, CCDC92, FOSB, MAGEB5, CAPN7, KPRP, DGKZ, TRAF3IP3, STRN3, CIMIP7, MAP1S, SACK1C, OR4N5,
SLC22A17, RAB17, KCNK18, IRF6, PEBP1, SERPINB2, LRRC55, LRRC52, SOCS5, OR52M1, TACR1, PGAP1, PLA2G2D, HLF, PPEF1, DDX4, LPCAT3, NTAN1, SARDH, RSRC2, GZMK, IL1RAPL1, EMILIN2, SLC34A1, MOGS,
LGALS4, MAGEB16, HTR3B, CLCA1, MYBPC3, NOTCH3, RXFP2, CCDC33, HAX1, KDF1, TSPO, TSPAN12, TPH1, ARRDC2, CHRAC1, UBE2Q1, ZFYVE28, MS4A15, BBS4, EDN2, DNAJC19, GRM6, NETO2, MBD6, MAF1,
GLCE, CFAP44, CPA1, GOLGA2, FSIP2, SLC26A5, POLR1D, PLBD2, CHD5, HDC, ZNF23, BPIFB4, TNN, LOXHD1, C6orf47, NKX2-1, VSIG2, SCN2B, BET1L, SLC16A5, GGCT, AMOTL1, GRIN2A, KCNH1, FANK1,
RGS13, KDM4C, PDE4C, CFAP77, KANK2, RBFOX1, PCSK9, CDH23, NTN4, RNF212B, OR8A1, LBR, PPP1R9A, IGFL4, NFATC2, CHST6, STING1, ANTKMT, CLU, TMEM69, SLC4A5, HIC1, SLC25A52, IFITM2, DRD4,
CD200R1, ACOT13, RBM45, EXOC7, CCDC39, ADRA1A, TMX1, GPR137B, PTPRB, CALHM3, SPACA4, ENTREP3, TTBK1, VANGL2, ZSCAN20, KCTD21, DCAF15, LTBP2, CNOT7, PSMD5, CRYGB, HSD17B2, KRT78, IGDCC4, ZNF396,
PRAG1, SEMA4C, RAC3, CALN1, B3GNT3, PIAS2, ZNF80, SLFN12L, PTPRK, KSR2, FXYD1, SFRP4, RAP1GAP, ASIC3, POU5F1, AP4M1, MAL, RFX2, USHBP1, DCAF11, SPG7, PRKCSH, FLACC1, GAN, AP3B2,
NCR1, SLCO1C1, PLEKHG4, ATP1B4, MYO10, COL14A1, SLC26A11, PSMF1, NTM, ATF3, CCDC144A, CNTNAP2, TSPAN17, PLA2G15, COL7A1, TMEM86B, C5orf63, HIPK4, GUCY1A1, GRINA, TMEM150A, MFAP3L, SLC25A5, PI4KB, SPTBN2,
CDC20B, CD160, TDG, TOPAZ1, PEF1, CCNP, PDZD11, MACO1, ECM1, RAB29, FLVCR2, CERS4, BEGAIN, BLCAP, SCCPDH, RFXANK, TNNT2, CPAMD8, OR6N1, IZUMO1, TXNDC8, DHTKD1, PHF23, SPAG8, SPHK2,
SLC16A1, CILK1, CEP162

Link: https://depmap.org/portal/cell_line/ACH-000257
